GO term: NADH binding
Species: Canis lupus familiaris
Database: Gene Ontology annotations
Description: Binding to the reduced form, NADH, of nicotinamide adenine dinucleotide, a coenzyme involved in many redox and biosynthetic reactions.
Identifier: GO:0070404
Synonyms: NAD (reduced) binding; reduced NAD binding; reduced nicotinamide adenine dinucleotide binding
Parent terms: is a anion binding; is a NAD binding
Aspect: molecular function
Evidence codes: IBA biological aspect of ancestor; IEA electronic annotation; ISS sequence or structural similarity

Genes annotated directly (4):
- AIFM1 (apoptosis inducing factor mitochondria associated 1): enables, IEA
- HSD17B8 (hydroxysteroid 17-beta dehydrogenase 8): enables, ISS; IEA
- QDPR (quinoid dihydropteridine reductase): enables, IBA; IEA
- RNLS (renalase, FAD dependent amine oxidase): enables, IEA
